cytosolic transport
Sus scrofa, Gene Ontology annotations

The directed movement of substances or organelles within the cytosol.

Identifier: GO:0016482
Parent terms: is a intracellular transport
Child terms with annotated genes: Golgi to endosome transport (9); retrograde transport, endosome to Golgi (70); vesicle-mediated cholesterol transport (5); Golgi to lysosome transport (11); dense core granule transport (2)
Aspect: biological process
Evidence codes: IEA electronic annotation

Genes annotated directly (2):
- SRSF10 (serine and arginine rich splicing factor 10): involved in, IEA
- VPS53 (VPS53 subunit of GARP complex): involved in, IEA

Further genes annotated to more specific terms (86):
- RAB7B (RAB7B, member RAS oncogene family)
- RHOBTB3 (Rho related BTB domain containing 3)
- VPS26B (VPS26 retromer complex component B)
- AP1AR (adaptor related protein complex 1 associated regulatory protein)
- SNX2 (sorting nexin 2)
- TBC1D23 (TBC1 domain family member 23)
- RAB9B (RAB9B, member RAS oncogene family)
- MON2 (MON2 homolog, regulator of endosome-to-Golgi trafficking)
- SNX8 (sorting nexin 8)
- SGSM2 (small G protein signaling modulator 2)
- BAIAP3 (BAI1 associated protein 3)
- TRAPPC2 (trafficking protein particle complex subunit 2)
- DOP1B (DOP1 leucine zipper like protein B)
- TRAPPC2L (trafficking protein particle complex subunit 2L)
- GBF1 (golgi brefeldin A resistant guanine nucleotide exchange factor 1)
- UBE2O (ubiquitin conjugating enzyme E2 O)
- A0A287BPC4
- TMEM50A (transmembrane protein 50A)
- STX5 (syntaxin 5)
- LOC100522401 (WASH complex subunit 2A)
- DCTN1 (dynactin subunit 1)
- STX6 (syntaxin 6)
- VPS35 (VPS35 retromer complex component)
- RIC1 (RIC1 homolog, RAB6A GEF complex partner 1)
- LAMP1 (lysosomal associated membrane protein 1)
- GAK (cyclin G associated kinase)
- AP4M1 (adaptor related protein complex 4 subunit mu 1)
- VTI1A (vesicle transport through interaction with t-SNAREs 1A)
- BET1L (Bet1 golgi vesicular membrane trafficking protein like)
- STX10 (syntaxin 10)
- TMEM87B (transmembrane protein 87B)
- VPS52 (VPS52 subunit of GARP complex)
- SNX6 (sorting nexin 6)
- LEPROTL1 (leptin receptor overlapping transcript like 1)
- RAB9A (RAB9A, member RAS oncogene family)
- HEATR5B (HEAT repeat containing 5B)
- RGP1 (RGP1 homolog, RAB6A GEF complex partner 1)
- STX16 (syntaxin 16)
- VTI1B (vesicle transport through interaction with t-SNAREs 1B)
- DENND2A (DENN domain containing 2A)
- TRIM27 (tripartite motif containing 27)
- VPS29 (VPS29 retromer complex component)
- PHETA1 (PH domain containing endocytic trafficking adaptor 1)
- CCDC91 (coiled-coil domain containing 91)
- KIF1C (kinesin family member 1C)
- TBC1D10B (TBC1 domain family member 10B)
- RCSD1 (RCSD domain containing 1)
- ARL1 (ADP ribosylation factor like GTPase 1)
- TBC1D10A (TBC1 domain family member 10A)
- SNX32 (sorting nexin 32)
- SNX1 (sorting nexin 1)
- SNX5 (sorting nexin 5)
- PIP4K2A (phosphatidylinositol-5-phosphate 4-kinase type 2 alpha)
- TMEM50B (transmembrane protein 50B)
- PHETA2 (PH domain containing endocytic trafficking adaptor 2)
- IGF2R (insulin like growth factor 2 receptor)
- TPCN2 (two pore segment channel 2)
- VPS26A (VPS26, retromer complex component A)
- VPS54 (VPS54 subunit of GARP complex)
- VPS51 (VPS51 subunit of GARP complex)
- CLN3 (CLN3 lysosomal/endosomal transmembrane protein, battenin)
- RBSN (rabenosyn, RAB effector)
- ARFRP1 (ADP ribosylation factor related protein 1)
- SYS1 (SYS1 golgi trafficking protein)
- PREPL (prolyl endopeptidase like)
- TRAPPC10 (trafficking protein particle complex subunit 10)
- PIKFYVE (phosphoinositide kinase, FYVE-type zinc finger containing)
- M6PR (mannose-6-phosphate receptor, cation dependent)
- EPS15 (epidermal growth factor receptor pathway substrate 15)
- LAPTM5 (lysosomal protein transmembrane 5)
- YKT6 (YKT6 v-SNARE homolog)
- ANKFY1 (ankyrin repeat and FYVE domain containing 1)
- AP1G1 (adaptor related protein complex 1 subunit gamma 1)
- TRAPPC9 (trafficking protein particle complex subunit 9)
- RAB14 (RAB14, member RAS oncogene family)
- CLN5 (CLN5 intracellular trafficking protein)
- WASHC1 (WASH complex subunit 1)
- PPFIA2 (PTPRF interacting protein alpha 2)
- KLHL20 (kelch like family member 20)
- TBC1D17 (TBC1 domain family member 17)
- GCC2 (GRIP and coiled-coil domain containing 2)
- SLC66A2 (solute carrier family 66 member 2)
- TMF1 (TATA element modulatory factor 1)
- TBC1D5 (TBC1 domain family member 5)
- DOP1A (DOP1 leucine zipper like protein A)
- VPS50 (VPS50 subunit of EARP/GARPII complex)
